# CD27 signaling pathway

Organism: Sus scrofa
Source: Gene Ontology annotations
Aspect: biological process
Evidence codes: IBA biological aspect of ancestor; IEA electronic annotation; ISS sequence or structural similarity

The series of molecular signals initiated by the binding of the cell surface receptor CD27 to its physiological ligand CD70, and ending with the regulation of a downstream cellular process, e.g. transcription.

Genes annotated directly (1):
- CD70 (CD70 molecule): involved in, IBA; IEA; ISS

Genes annotated directly: involved in, IEA (4):
- TRAF2 (TNF receptor associated factor 2)
- LCK (LCK proto-oncogene, Src family tyrosine kinase)
- PTPN6 (protein tyrosine phosphatase non-receptor type 6)
- CD27 (CD27 molecule)

Identifier: GO:0160162
Parent terms: is a cell surface receptor signaling pathway
